microRNA set: regulation of angiotensin metabolic process (GO:0060177)
Species: Mus musculus
Database: miEAA, GO Annotations indirect mature

microRNAs (8):
mmu-miR-344d-3p mmu-miR-344e-3p mmu-miR-590-3p mmu-miR-132-3p mmu-miR-26a-5p mmu-miR-20a-5p mmu-miR-17-5p mmu-miR-410-3p
